Gene list: positive regulation of hydrolase activity (GO:0051345)
Species: Caenorhabditis elegans
Database: WormEnrichr library GO Biological Process GeneRIF
Set type: genes linked to the term through PubMed papers that mention both

Genes (11):
gld-1, pdhk-2, fbf-1, let-23, ccf-1, lst-4, lin-1, eps-8, pah-1, gld-2, catp-6
